Organism: Homo sapiens
Source: Enrichr library PFOCR Pathways 2023
Set type: genes read from a pathway figure of a published paper
Resource: https://pfocr.wikipathways.org/

Genes (20):
ARHGAP30, BMP5, CDH1, ERBB2, FOS, FYN, ITGB2, MAK, MMP1, MMP1A, MMP2, PAK1, PRDM1, PRDM13, PRDM14, PRDM2, PRDM4, RELB, TIMP1, TIMP2

Gene list: PMC7177584 F1
Study: PMC7177584
